Organism: Homo sapiens
Source: miEAA, NPInter mature

microRNAs (27):
- hsa-miR-28-3p
- hsa-miR-145-3p
- hsa-miR-765
- hsa-miR-24-2-5p
- hsa-miR-939-5p
- hsa-miR-518e-3p
- hsa-miR-212-5p
- hsa-miR-708-3p
- hsa-miR-518d-3p
- hsa-miR-4283
- hsa-miR-518f-3p
- hsa-miR-3139
- hsa-miR-518c-3p
- hsa-miR-518b
- hsa-miR-659-3p
- hsa-miR-4330
- hsa-miR-505-3p
- hsa-miR-455-3p
- hsa-miR-484
- hsa-miR-4252
- hsa-miR-328-3p
- hsa-miR-518a-3p
- hsa-miR-3155a
- hsa-miR-93-3p
- hsa-miR-3184-5p
- hsa-miR-423-3p
- hsa-miR-370-3p

microRNA set: TTYH1
